Organism: Drosophila melanogaster
Source: Alliance of Genome Resources disease annotations
Evidence codes: IEA electronic annotation

Associated genes (1):
- Fer3HCH (Ferritin 3 heavy chain homologue): implicated via orthology, IEA based on FTL (Hsa)

Disease: hyperferritinemia-cataract syndrome
A syndrome characterized by elevated circulating levels of ferritin without iron overload and early onset cataracts that has material basis in heterozygous mutation in the iron responsive element in the 5-prime noncoding region of FTL on 19q13.33.
Identifier: DOID:0111256
Synonyms: Bonneau-Beaumont syndrome; dominant hyperferritinemia and cataract; hereditary hyperferritinemia-cataract syndrome; hereditary hyperferritinemia with congenital cataracts; HHCS; HRFTC
Parent terms: is a autosomal dominant disease; is a syndrome; is a cataract; is a Hyperferritinemia
